# IRINDALONE

Organism: Homo sapiens
Source: Probes & Drugs

Targets (7):
- ADRA1A (adrenoceptor alpha 1A): biochemical pActivity 7.48
- ADRA1B (adrenoceptor alpha 1B): biochemical pActivity 7.48
- ADRA1D (adrenoceptor alpha 1D): biochemical pActivity 7.48
- DRD2 (dopamine receptor D2): biochemical pActivity 6.03
- HTR2A (5-hydroxytryptamine receptor 2A): biochemical pActivity 8.43
- HTR2B (5-hydroxytryptamine receptor 2B): biochemical pActivity 8.43
- HTR2C (5-hydroxytryptamine receptor 2C): biochemical pActivity 8.43
